Set: LINC01572
Species: Homo sapiens
Database: Enrichr library lncHUB lncRNA Co-Expression
Set type: genes whose expression correlates most with the named gene across public RNA-seq samples
Resource: https://amp.pharm.mssm.edu/lnchub/

Genes (100):
- ADAM22 (ADAM metallopeptidase domain 22)
- ADGRB3 (adhesion G protein-coupled receptor B3)
- ADGRL3 (adhesion G protein-coupled receptor L3)
- AMER2 (APC membrane recruitment protein 2)
- APC (APC regulator of Wnt signaling pathway)
- APC2 (APC regulator of Wnt signaling pathway 2)
- ASIC1 (acid sensing ion channel subunit 1)
- ASTN1 (astrotactin 1)
- ATAT1 (alpha tubulin acetyltransferase 1)
- ATCAY (ATCAY kinesin light chain interacting caytaxin)
- BAALC (BAALC binder of MAP3K1 and KLF4)
- CACNG2 (calcium voltage-gated channel auxiliary subunit gamma 2)
- CADM2 (cell adhesion molecule 2)
- CCDC88A (coiled-coil and HOOK domain protein 88A)
- CDH10 (cadherin 10)
- CLASP2 (cytoplasmic linker associated protein 2)
- CMTM5 (CKLF like MARVEL transmembrane domain containing 5)
- CSPG5 (chondroitin sulfate proteoglycan 5)
- DENND5A (DENN domain containing 5A)
- DNER (delta/notch like EGF repeat containing)
- DRP2 (dystrophin related protein 2)
- DSCAM (DS cell adhesion molecule)
- DSCAML1 (DS cell adhesion molecule like 1)
- FAM168A (family with sequence similarity 168 member A)
- FCHSD2 (FCH and double SH3 domains 2)
- GALNT13 (polypeptide N-acetylgalactosaminyltransferase 13)
- GAREM2 (GRB2 associated regulator of MAPK1 subtype 2)
- GPM6A (glycoprotein M6A)
- GPR75 (G protein-coupled receptor 75)
- GRIA3 (glutamate ionotropic receptor AMPA type subunit 3)
- GRIA4 (glutamate ionotropic receptor AMPA type subunit 4)
- GRID2 (glutamate ionotropic receptor delta type subunit 2)
- GRIK2 (glutamate ionotropic receptor kainate type subunit 2)
- GRIK4 (glutamate ionotropic receptor kainate type subunit 4)
- KCNJ10 (potassium inwardly rectifying channel subfamily J member 10)
- KCNJ9 (potassium inwardly rectifying channel subfamily J member 9)
- KIF21B (kinesin family member 21B)
- LHFPL3 (LHFPL tetraspan subfamily member 3)
- LHFPL4 (LHFPL tetraspan subfamily member 4)
- LRRC4C (leucine rich repeat containing 4C)
- LRRTM2 (leucine rich repeat transmembrane neuronal 2)
- LRRTM3 (leucine rich repeat transmembrane neuronal 3)
- MAP2 (microtubule associated protein 2)
- MMD2 (monocyte to macrophage differentiation associated 2)
- MTCL3 (MTCL family member 3)
- MTSS2 (MTSS I-BAR domain containing 2)
- NCAM1 (neural cell adhesion molecule 1)
- NLGN2 (neuroligin 2)
- NLGN3 (neuroligin 3)
- NRXN1 (neurexin 1)
- NRXN2 (neurexin 2)
- OLIG1 (oligodendrocyte transcription factor 1)
- OLIG2 (oligodendrocyte transcription factor 2)
- PCDHGA1 (protocadherin gamma subfamily A, 1)
- PCDHGA10 (protocadherin gamma subfamily A, 10)
- PCDHGA11 (protocadherin gamma subfamily A, 11)
- PCDHGA12 (protocadherin gamma subfamily A, 12)
- PCDHGA2 (protocadherin gamma subfamily A, 2)
- PCDHGA3 (protocadherin gamma subfamily A, 3)
- PCDHGA4 (protocadherin gamma subfamily A, 4)
- PCDHGA5 (protocadherin gamma subfamily A, 5)
- PCDHGA6 (protocadherin gamma subfamily A, 6)
- PCDHGA7 (protocadherin gamma subfamily A, 7)
- PCDHGA8 (protocadherin gamma subfamily A, 8)
- PCDHGA9 (protocadherin gamma subfamily A, 9)
- PCDHGB1 (protocadherin gamma subfamily B, 1)
- PCDHGB2 (protocadherin gamma subfamily B, 2)
- PCDHGB3 (protocadherin gamma subfamily B, 3)
- PCDHGB4 (protocadherin gamma subfamily B, 4)
- PCDHGB5 (protocadherin gamma subfamily B, 5)
- PCDHGB6 (protocadherin gamma subfamily B, 6)
- PCDHGB7 (protocadherin gamma subfamily B, 7)
- PCDHGC3 (protocadherin gamma subfamily C, 3)
- PCDHGC4 (protocadherin gamma subfamily C, 4)
- PCDHGC5 (protocadherin gamma subfamily C, 5)
- PCYT1B (phosphate cytidylyltransferase 1B, choline)
- PDZD4 (PDZ domain containing 4)
- PHLPP1 (PH domain and leucine rich repeat protein phosphatase 1)
- PHYHIPL (phytanoyl-CoA 2-hydroxylase interacting protein like)
- PLPPR1 (phospholipid phosphatase related 1)
- PTPRZ1 (protein tyrosine phosphatase receptor type Z1)
- QKI (QKI, KH domain containing RNA binding)
- RAP2A (RAP2A, member of RAS oncogene family)
- RASSF2 (Ras association domain family member 2)
- RFTN2 (raftlin family member 2)
- RND2 (Rho family GTPase 2)
- SCD5 (stearoyl-CoA desaturase 5)
- SEPTIN3 (septin 3)
- SEZ6L (seizure related 6 homolog like)
- SHC3 (SHC adaptor protein 3)
- SHISA7 (shisa family member 7)
- SLAIN1 (SLAIN family member 1)
- SOX8 (SRY-box transcription factor 8)
- SYT11 (synaptotagmin 11)
- TCF12 (transcription factor 12)
- TMOD2 (tropomodulin 2)
- TNR (tenascin R)
- TRIM9 (tripartite motif containing 9)
- VXN (vexin)
- ZDHHC22 (zDHHC palmitoyltransferase 22)
